Kinase: CLK1 (CDC like kinase 1)
Organism: Homo sapiens
Source: KEA3, BioGRID 2021 library
Content: binding partners from BioGRID

Interacting proteins (174):
ABCA13, ACOX2, AKAP5, ANKFY1, ARHGEF12, ARPC4, ASL, ASXL3, ATP10A, ATP4A, BAG3, BCLAF1, C1orf94, CDCP1, CDH23, CDK12, CELSR3, CENPE, CEP95, CFAP20DC, CFAP251, CKAP5, CLASRP, CLK1, CLK2,
COCH, CRNKL1, CTNND2, CUL3, CUL9, CWC27, CYP46A1, DBR1, DENND4A, DNAJC13, DNAJC24, DOCK9, DPYD, DSC2, DVL3, ECE1, ELP6, ENO1, ENTREP2, ERFE, FAT1, FBF1, FHIP2B, GEMIN5, GRM6,
GSDMB, H2BC12, HADH, HIVEP1, HNMT, HNRNPA0, HNRNPA1, HNRNPA3, HSP90AB2P, HSPBP1, HTATSF1, ICE1, IMPDH2, IP6K1, ISG15, ITGA5, KATNA1, KHDRBS1, KIF14, KIF23, KLC1, KRT8, KRTAP10-6, KRTAP10-7, LINS1,
LMNA, LNX1, LUC7L3, MAP3K21, MAP7, MFHAS1, MICU3, MKRN2, MTBP, MTCL1, MYOM1, NCOR1, NF1, NPM1, NUCLEOLIN, NUP153, PATZ1, PDE9A, PHF3, PHLDB2, PIAS4, PIP4K2B, PKD1L1, PLAAT5, PLXDC2,
PPFIBP2, PPHLN1, PPIG, PPP1CB, PPP4R3A, PRDX5, PRKDC, PRMT5, PRP4K, PRPF38A, PSEN2, PTPN22, RAD21L1, RAPH1, RASL12, RBBP6, RBM15, RBM39, RBMX, REV1, RLF, RNF4, RPL5, RPS4Y1, RPUSD3,
SAFB, SAMD9L, SCARA3, SERPINI2, SF3B1, SFMBT2, SH2B2, SHROOM1, SLC35D3, SLC75A1, SLFN5, SPEN, SPTBN4, SRPK1, SRPK2, SRRM1, SRRM2, SRRM4, SRSF1, SRSF10, SRSF3, SRSF5, SRSF6, SRSF7, SSBP3,
STIP1, STK31, SVOP, SYMPK, TEX11, THRAP3, THY1, TJP2, TLN2, TMPO, TMPRSS2, TNIP2, TP53RK, TRA2A, TRA2B, UBL5, UNC13B, VWA7, YTHDC1, YWHAG, ZC3H13, ZC3H18, ZMYND10, ZNF148
